Organism: Mus musculus
Source: Enrichr library CellMarker 2024
Set type: marker genes of a cell type
Resource: http://bio-bigdata.hrbmu.edu.cn/CellMarker/

Genes (18):
Ifi35, Nr2f1, Gpc5, Psmb9, Btc, Chrdl1, Irf2, Scml2, Rbks, Mlip, Pdlim5, Areg, Ska3, Bst2, S100z, Cav1, Myo1c, Bmpr1b

Gene list: Rheaume Et al.Nat Commun.6 Retina Mouse
